Organism: Homo sapiens
Source: Harmonizome dataset CTD Gene-Chemical Interactions
Set type: chemical
Association: gene-chemical associations by manual literature curation
Measurement: association by literature curation

Genes (9):
- SLC16A1 (solute carrier family 16 member 1)
- ANO6 (anoctamin 6)
- GPR35 (G protein-coupled receptor 35)
- PANX1 (pannexin 1)
- CLCN3 (Cl-/H+ antiporter 3)
- IFNG (interferon gamma)
- CFTR (CF transmembrane conductance regulator)
- CASP3 (caspase 3)
- BEST1 (bestrophin 1)

Gene list: 5-nitro-2-(3-phenylpropylamino)benzoic acid
A nitrobenzoic acid that has formula C16H16N2O4. (Chemical Entities of Biological Interest Ontology, CHEBI_34457)
Link: http://ctdbase.org/detail.go?type=chem&acc=C058176
